Organism: Mus musculus
Source: Gene Ontology annotations
Aspect: cellular component
Evidence codes: IBA biological aspect of ancestor; IDA direct assay; IEA electronic annotation; ISO sequence orthology; ISS sequence or structural similarity

Genes annotated directly (5):
- Ddx20 (DEAD box helicase 20): located in, IEA
- Gemin5 (gem nuclear organelle associated protein 5): located in, ISS; IEA
- Gemin8 (gem nuclear organelle associated protein 8): located in, IEA
- Smn1 (survival motor neuron 1): is active in, IBA | located in, ISS; IEA; ISO
- Zpr1 (ZPR1 zinc finger): located in, IDA PMID:15767679; IDA PMID:22422766; ISS; IEA; 1 more

Genes annotated directly: located in, ISS; IEA; ISO (5):
Habp4, Gemin6, Gemin7, Npat, Gemin2

GO term: Gemini of Cajal bodies
Nuclear bodies frequently found near or associated with Cajal bodies (also called coiled bodies or CBs). Gemini of coiled bodies, or 'gems', are similar in size and shape to CBs, and often indistinguishable under the microscope. Unlike CBs, gems do not contain small nuclear ribonucleoproteins (snRNPs); they contain a protein called survivor of motor neurons (SMN) whose function relates to snRNP biogenesis. Gems are believed to assist CBs in snRNP biogenesis, and to play a role in the etiology of spinal muscular atrophy (SMA).
Identifier: GO:0097504
Synonyms: Gemini of coiled bodies; Gems
Parent terms: is a nuclear body
